BL5689 (ANKRD57)
Homo sapiens, Harmonizome dataset NURSA Protein Complexes

Set type: protein complex
Association: protein-protein complex associations by identification of protein in complex recovered using IP-MS
Measurement: protein complex by immuno-precipitation followed by mass spectrometry

Genes (139):
- RBBP5 (RB binding protein 5, histone lysine methyltransferase complex subunit)
- FLYWCH2 (FLYWCH family member 2)
- EHD4 (EH domain containing 4)
- TUBB6 (tubulin beta 6 class V)
- SOWAHC (sosondowah ankyrin repeat domain family member C)
- DDIT4 (DNA damage inducible transcript 4)
- HDAC1 (histone deacetylase 1)
- SMC3 (structural maintenance of chromosomes 3)
- PCBP2 (poly(rC) binding protein 2)
- PAXX (PAXX non-homologous end joining factor)
- PCBP1 (poly(rC) binding protein 1)
- TKT (transketolase)
- NUF2 (NUF2 component of NDC80 kinetochore complex)
- UBR5 (ubiquitin protein ligase E3 component n-recognin 5)
- ANXA7 (annexin A7)
- ACO2 (aconitase 2)
- EPRS1 (glutamyl-prolyl-tRNA synthetase 1)
- GAPDH (glyceraldehyde-3-phosphate dehydrogenase)
- FASN (fatty acid synthase)
- XPO1 (exportin 1)
- DNM2 (dynamin 2)
- HSPB1 (heat shock protein family B (small) member 1)
- HRNR (hornerin)
- KHSRP (KH-type splicing regulatory protein)
- GUSB (glucuronidase beta)
- TUBB (tubulin beta class I)
- TRIP13 (thyroid hormone receptor interactor 13)
- GAPVD1 (GTPase activating protein and VPS9 domains 1)
- HSP90B1 (heat shock protein 90 beta family member 1)
- XPO5 (exportin 5)
- KIF2C (kinesin family member 2C)
- CCT4 (chaperonin containing TCP1 subunit 4)
- YWHAQ (tyrosine 3-monooxygenase/tryptophan 5-monooxygenase activation protein theta)
- LMNA (lamin A/C)
- RAD50 (RAD50 double strand break repair protein)
- UBC (ubiquitin C)
- GNL3L (G protein nucleolar 3 like)
- ACTB (actin beta)
- TSC1 (TSC complex subunit 1)
- PSMA5 (proteasome 20S subunit alpha 5)
- HNRNPK (heterogeneous nuclear ribonucleoprotein K)
- HNRNPH1 (heterogeneous nuclear ribonucleoprotein H1)
- CCT2 (chaperonin containing TCP1 subunit 2)
- PUF60 (poly(U) binding splicing factor 60)
- ARHGAP1 (Rho GTPase activating protein 1)
- CNOT11 (CCR4-NOT transcription complex subunit 11)
- DNAJA1 (DnaJ heat shock protein family (Hsp40) member A1)
- ZFYVE9 (zinc finger FYVE-type containing 9)
- GLRX3 (glutaredoxin 3)
- DAB2 (DAB adaptor protein 2)
- RANGAP1 (Ran GTPase activating protein 1)
- PTBP1 (polypyrimidine tract binding protein 1)
- UBAP2L (ubiquitin associated protein 2 like)
- TRIM21 (tripartite motif containing 21)
- PHGDH (phosphoglycerate dehydrogenase)
- PSMD11 (proteasome 26S subunit, non-ATPase 11)
- DDX19A (DEAD-box helicase 19A)
- FEN1 (flap structure-specific endonuclease 1)
- TRUB1 (TruB pseudouridine synthase family member 1)
- NPM1 (nucleophosmin 1)
- ZNF598 (zinc finger protein 598, E3 ubiquitin ligase)
- CCAR2 (cell cycle and apoptosis regulator 2)
- NDRG1 (N-myc downstream regulated 1)
- PCMTD1 (protein-L-isoaspartate (D-aspartate) O-methyltransferase domain containing 1)
- SPAG5 (sperm associated antigen 5)
- HSP90AB1 (heat shock protein 90 alpha family class B member 1)
- RPS4X (ribosomal protein S4 X-linked)
- TNPO3 (transportin 3)
- STRIP1 (striatin interacting protein 1)
- DNM1L (dynamin 1L)
- PARP1 (poly(ADP-ribose) polymerase 1)
- SP1 (Sp1 transcription factor)
- GTF2I (general transcription factor IIi)
- PSMD2 (proteasome 26S subunit ubiquitin receptor, non-ATPase 2)
- CNOT9 (CCR4-NOT transcription complex subunit 9)
- HSP90AA1 (heat shock protein 90 alpha family class A member 1)
- EIF4A1 (eukaryotic translation initiation factor 4A1)
- RUVBL2 (RuvB like AAA ATPase 2)
- CRBN (cereblon)
- EEF1G (eukaryotic translation elongation factor 1 gamma)
- CCT5 (chaperonin containing TCP1 subunit 5)
- KPNB1 (karyopherin subunit beta 1)
- TLN1 (talin 1)
- RBBP4 (RB binding protein 4, chromatin remodeling factor)
- MAP2K1 (mitogen-activated protein kinase kinase 1)
- HSPA8 (heat shock protein family A (Hsp70) member 8)
- OBSCN (obscurin, cytoskeletal calmodulin and titin-interacting RhoGEF)
- ANLN (anillin, actin binding protein)
- EIF2S1 (eukaryotic translation initiation factor 2 subunit alpha)
- C4B (complement C4B (Chido/Rodgers blood group))
- XRCC6 (X-ray repair cross complementing 6)
- DYNC1H1 (dynein cytoplasmic 1 heavy chain 1)
- RACGAP1 (Rac GTPase activating protein 1)
- TUBA1B (tubulin alpha 1b)
- DIAPH1 (diaphanous related formin 1)
- HDLBP (high density lipoprotein binding protein)
- TUBA4A (tubulin alpha 4a)
- GATAD2B (GATA zinc finger domain containing 2B)
- VIM (vimentin)
- FLNA (filamin A)
- PDCD4 (programmed cell death 4)
- MLKL (mixed lineage kinase domain like pseudokinase)
- PDCD6IP (programmed cell death 6 interacting protein)
- PSMC2 (proteasome 26S subunit, ATPase 2)
- RFC3 (replication factor C subunit 3)
- CNOT1 (CCR4-NOT transcription complex subunit 1)
- RPS6KB2 (ribosomal protein S6 kinase B2)
- DIAPH2 (diaphanous related formin 2)
- HSPA5 (heat shock protein family A (Hsp70) member 5)
- HMG20B (high mobility group 20B)
- CCT8 (chaperonin containing TCP1 subunit 8)
- DCD (dermcidin)
- LOC399715
- MATR3 (matrin 3)
- CUTA (cutA divalent cation tolerance homolog)
- AHSA1 (activator of HSP90 ATPase activity 1)
- RUVBL1 (RuvB like AAA ATPase 1)
- SCYL2 (SCY1 like pseudokinase 2)
- NUMA1 (nuclear mitotic apparatus protein 1)
- DYNC1LI1 (dynein cytoplasmic 1 light intermediate chain 1)
- YWHAZ (tyrosine 3-monooxygenase/tryptophan 5-monooxygenase activation protein zeta)
- HUWE1 (HECT, UBA and WWE domain containing E3 ubiquitin protein ligase 1)
- EEF1A1 (eukaryotic translation elongation factor 1 alpha 1)
- DDB1 (damage specific DNA binding protein 1)
- IQGAP1 (IQ motif containing GTPase activating protein 1)
- KNSTRN (kinetochore localized astrin (SPAG5) binding protein)
- FHL3 (four and a half LIM domains 3)
- GCN1 (GCN1 activator of EIF2AK4)
- CLASP2 (cytoplasmic linker associated protein 2)
- U2AF1 (U2 small nuclear RNA auxiliary factor 1)
- MLH1 (mutL homolog 1)
- DDX39A (DExD-box helicase 39A)
- RFC2 (replication factor C subunit 2)
- CKAP5 (cytoskeleton associated protein 5)
- MYH9 (myosin heavy chain 9)
- MAP2K2 (mitogen-activated protein kinase kinase 2)
- TUBB4B (tubulin beta 4B class IVb)
- NUDC (nuclear distribution C, dynein complex regulator)
- EIF4A3 (eukaryotic translation initiation factor 4A3)
